# integrin alphaX-beta2 complex

Organism: Rattus norvegicus
Source: Gene Ontology annotations
Aspect: cellular component
Evidence codes: IBA biological aspect of ancestor; IEA electronic annotation; ISO sequence orthology

An integrin complex that comprises one alphaX subunit and one beta2 subunit.

Genes annotated directly (2):
- Itgax (integrin subunit alpha X): part of, IBA; IEA; ISO
- Itgb2 (integrin subunit beta 2): part of, IEA; ISO

Identifier: GO:0034689
Synonyms: alphaX-beta2 integrin complex
Parent terms: is a integrin complex
